microRNA set: EXOC3
Species: Homo sapiens
Database: miEAA, NPInter precursor

microRNAs (6):
- hsa-mir-107
- hsa-mir-137
- hsa-mir-24-1
- hsa-mir-30c-1
- hsa-mir-32
- hsa-mir-6838
